cone-rod dystrophy
Homo sapiens, Enrichr library OMIM Expanded

Set type: genes associated with a disease
Resource: http://www.omim.org/downloads

Genes (91):
ADCY1, ADCY2, ADCY5, ADORA2A, ADRB2, AHR, AIP, AIPL1, AKAP13, APC, ARHGEF4, ARNT, AXIN2, BUB1, CACNA1F, CAV1, CAV3, CCND1, CDK1, CDX2, CEBPA, CGA, CORD1, CORD8, CREB1,
CREBBP, CRHR1, CRX, CSNK2A1, CSNK2A2, CTBP1, CTNNB1, CXCR2, DRD1, DRD2, EGFR, EP300, FOS, FUS, GIPC1, GNAI2, GNAQ, GNAS, GTF2B, GUCY2D, HDAC2, HMGA2, HNF1A, HNF1B, HNF4A,
HSP90AA1, IGF1R, IQGAP1, JAK1, JAK2, KPNA2, LHB, LHCGR, MEN1, NCOR2, NFKB1, NHERF1, NR2F1, OPRD1, PIK3R1, PITPNM3, PLAG1, POU2F1, PPARA, PPP2CA, PRKACA, PROM1, PTGIR, PTK2, PTPN13,
PTPRK, PTPRU, RAX2, RELA, RGS18, RIMS1, RPGR, RPGRIP1, SEMA4A, SMAD1, STAT3, TFAP2A, THRA, TSHB, TSHR, VIPR1
